Phenotype: resistance to chemicals: increased (amphotericin B)
Species: Nakaseomyces glabratus CBS 138
Database: Candida Genome Database phenotype annotations
Parent terms: is a resistance to chemicals: increased

Genes whose perturbation gives this phenotype (3):
- ERG1 (squalene monooxygenase): unspecified, haploid, classical genetics PMID:15215098
- ERG6 (sterol 24-C-methyltransferase): null, haploid, classical genetics PMID:36047961
- ERG11 (sterol 14-demethylase): unspecified, haploid, classical genetics PMID:35007132
